Disease: erythema infectiosum
Species: Rattus norvegicus
Database: Rat Genome Database disease ontology annotations
Description: A viral exanthem that has material basis in Human parvovirus B19 (Erythroparvovirus primate1).
Identifier: DOID:8743
Synonyms: Fifth Disease
Parent terms: is a viral exanthem; is a Parvoviridae Infections; is a Erythema
Evidence codes: ISO sequence orthology

Genes annotated directly (1):
- Cdkn2b (cyclin-dependent kinase inhibitor 2B): ISO PMID:18384396
